# PD081488

Organism: Homo sapiens
Source: Probes & Drugs

Targets (4):
- CA1 (carbonic anhydrase 1): biochemical pActivity 6.09
- CA12 (carbonic anhydrase 12): biochemical pActivity 9.16
- CA2 (carbonic anhydrase 2): biochemical pActivity 8.06
- CA9 (carbonic anhydrase 9): biochemical pActivity 6.79
